Organism: Homo sapiens
Source: Harmonizome dataset HMDB Metabolites of Enzymes
Set type: metabolite
Association: protein-metabolite associations by manual literature curation
Measurement: association by literature curation

Genes (34):
- PNLIPRP2 (pancreatic lipase related protein 2 (gene/pseudogene))
- PNPLA4 (patatin like domain 4, phospholipase and triacylglycerol lipase)
- CPT1A (carnitine palmitoyltransferase 1A)
- APOA4 (apolipoprotein A4)
- CEL (carboxyl ester lipase)
- SLC27A1 (solute carrier family 27 member 1)
- LPL (lipoprotein lipase)
- CPT2 (carnitine palmitoyltransferase 2)
- LIPE (lipase E, hormone sensitive type)
- LIPA (lipase A, lysosomal acid type)
- PLB1 (phospholipase B1)
- LIPF (lipase F, gastric type)
- APOE (apolipoprotein E)
- DGAT1 (diacylglycerol O-acyltransferase 1)
- CD36 (CD36 molecule (CD36 blood group))
- MOGAT2 (monoacylglycerol O-acyltransferase 2)
- APOC3 (apolipoprotein C3)
- APOB (apolipoprotein B)
- APOA5 (apolipoprotein A5)
- APOA1 (apolipoprotein A1)
- MGLL (monoglyceride lipase)
- LIPC (lipase C, hepatic type)
- MOGAT1 (monoacylglycerol O-acyltransferase 1)
- CETP (cholesteryl ester transfer protein)
- PNLIP (pancreatic lipase)
- LIPG (lipase G, endothelial type)
- CPT1B (carnitine palmitoyltransferase 1B)
- PNLIPRP1 (pancreatic lipase related protein 1)
- PNPLA3 (patatin like domain 3, 1-acylglycerol-3-phosphate O-acyltransferase)
- DGAT2 (diacylglycerol O-acyltransferase 2)
- P4HB (prolyl 4-hydroxylase subunit beta)
- CES1 (carboxylesterase 1)
- MOGAT3 (monoacylglycerol O-acyltransferase 3)
- MTTP (microsomal triglyceride transfer protein)

Gene set: TG(22:0/20:5(5Z,8Z,11Z,14Z,17Z)/14:1(9Z))
Link: http://www.hmdb.ca/metabolites/HMDB46908
